microRNA set: DCUN1D1
Species: Homo sapiens
Database: miEAA, NPInter mature

microRNAs (65):
hsa-miR-106b-3p, hsa-miR-1248, hsa-miR-1267, hsa-miR-1294, hsa-miR-1324, hsa-miR-133a-3p, hsa-miR-133b, hsa-miR-144-3p, hsa-miR-148b-3p, hsa-miR-181a-3p, hsa-miR-181b-5p, hsa-miR-181c-3p, hsa-miR-181d-5p, hsa-miR-190a-5p, hsa-miR-190b-5p, hsa-miR-219a-2-3p, hsa-miR-27a-3p, hsa-miR-27b-3p, hsa-miR-302a-3p, hsa-miR-302c-3p, hsa-miR-30a-3p, hsa-miR-30b-3p, hsa-miR-30c-1-3p, hsa-miR-30d-3p, hsa-miR-30e-3p,
hsa-miR-3138, hsa-miR-3143, hsa-miR-3154, hsa-miR-3163, hsa-miR-3166, hsa-miR-3171, hsa-miR-33a-3p, hsa-miR-362-3p, hsa-miR-367-3p, hsa-miR-374a-3p, hsa-miR-374b-3p, hsa-miR-4262, hsa-miR-4264, hsa-miR-4316, hsa-miR-4326, hsa-miR-491-3p, hsa-miR-493-3p, hsa-miR-497-3p, hsa-miR-500a-3p, hsa-miR-500b-5p, hsa-miR-501-3p, hsa-miR-508-3p, hsa-miR-518d-3p, hsa-miR-518e-3p, hsa-miR-518f-3p,
hsa-miR-519a-3p, hsa-miR-519b-3p, hsa-miR-519c-3p, hsa-miR-520c-3p, hsa-miR-522-3p, hsa-miR-523-3p, hsa-miR-526a-5p, hsa-miR-555, hsa-miR-561-3p, hsa-miR-590-3p, hsa-miR-596, hsa-miR-622, hsa-miR-643, hsa-miR-664a-3p, hsa-miR-6835-3p
